Gene set: BICR10
Species: Homo sapiens
Database: Harmonizome dataset COSMIC Cell Line Gene CNV Profiles
Description: cell line derived from oral cavity (Klijn et al., Nat. Biotechnol., 2015)
Set type: cell line
Association: gene-cell line associations by copy number variation of gene across cell lines
Measurement: copy number variation by microarray

High copy number (6):
SPATA9, GLRX, ELL2, LINC01554, RFESD, RHOBTB3

Low copy number (7):
AFF2, FOXP1, NCKAP5, LRP1B, CCSER1, AMY2A, AMY1A
